# SWI/SNF complex

Organism: Gallus gallus
Source: Gene Ontology annotations
Aspect: cellular component
Evidence codes: IBA biological aspect of ancestor; IEA electronic annotation

A SWI/SNF-type complex that contains 8 to 14 proteins, including both conserved (core) and nonconserved components; contains the ATPase product of the yeast SNF2 or mammalian SMARCA4/BAF190A/BRG1 gene, or an ortholog thereof.

Genes annotated directly (3):
- ARID1A (AT-rich interaction domain 1A): part of, IEA; IBA
- ARID1B (AT-rich interaction domain 1B): part of, IEA; IBA
- PBRM1 (polybromo 1): part of, IBA

Genes annotated directly: part of, IEA (12):
SS18, SMARCA4, A0A8V0ZZT9, BCL11B, BCL7B, SMARCD1, BRD9, SMARCA2, SMARCD3, SMARCB1, BCL7A, BCL11A

Genes annotated directly: part of, IBA; IEA (7):
ACTL6A, BICRA, GLTSCR1L, SMARCC1, SMARCC2, SMARCD2, SMARCE1

Identifier: GO:0016514
Synonyms: SWI-SNF complex
Parent terms: is a SWI/SNF superfamily-type complex
